GO term: peptidylamidoglycolate lyase activity
Species: Homo sapiens
Database: Gene Ontology annotations
Description: Catalysis of the reaction: peptidylamidoglycolate = peptidyl amide + glyoxylate.
Identifier: GO:0004598
Parent terms: is a amidine-lyase activity; is a catalytic activity, acting on a protein
Aspect: molecular function
Evidence codes: IDA direct assay; IEA electronic annotation; ISS sequence or structural similarity

Genes annotated directly (1):
- PAM (peptidylglycine alpha-amidating monooxygenase): enables, IDA (occurs in heart; happens during response to zinc ion) PMID:12699694; IDA (part of peptide amidation; part of protein maturation) PMID:2357221; IDA (part of peptide amidation; part of protein maturation; directly positively regulates corticotropin-releasing hormone activity) PMID:2357221; IEA; 1 more
